BCL7A
Homo sapiens, Enrichr library huMAP

Set type: proteins that physically interact with the named protein or belong to its complex
Resource: http://proteincomplexes.org/

Genes (17):
- SMARCB1 (SWI/SNF related BAF chromatin remodeling complex subunit B1)
- SMARCC2 (SWI/SNF related BAF chromatin remodeling complex subunit C2)
- BCL7B (BAF chromatin remodeling complex subunit BCL7B)
- SS18L1 (SS18L1 subunit of BAF chromatin remodeling complex)
- SMARCA4 (SWI/SNF related BAF chromatin remodeling complex subunit ATPase 4)
- SMARCD1 (SWI/SNF related BAF chromatin remodeling complex subunit D1)
- ARID1A (AT-rich interaction domain 1A)
- SMARCA2 (SWI/SNF related BAF chromatin remodeling complex subunit ATPase 2)
- DPF3 (double PHD fingers 3)
- BCL7C (BAF chromatin remodeling complex subunit BCL7C)
- DPF2 (double PHD fingers 2)
- ACTL6A (actin like 6A)
- SMARCD3 (SWI/SNF related BAF chromatin remodeling complex subunit D3)
- SMARCC1 (SWI/SNF related BAF chromatin remodeling complex subunit C1)
- SMARCD2 (SWI/SNF related BAF chromatin remodeling complex subunit D2)
- SMARCE1 (SWI/SNF related BAF chromatin remodeling complex subunit E1)
- ARID1B (AT-rich interaction domain 1B)
